Organism: Rattus norvegicus
Source: Gene Ontology annotations
Aspect: biological process
Evidence codes: IEA electronic annotation; ISO sequence orthology; ISS sequence or structural similarity

Genes annotated directly (3):
- Sox8 (SRY-box transcription factor 8): involved in, ISS; IEA; ISO
- Sox9 (SRY-box transcription factor 9): involved in, ISS; IEA; ISO
- Wnt4 (Wnt family member 4): acts upstream of or within, ISO

GO term: renal vesicle induction
Signaling at short range between cells of the ureteric bud terminus and the kidney mesenchyme that positively regulates the formation of the renal vesicle.
Identifier: GO:0072034
Synonyms: nephron induction; positive regulation of nephron formation
Parent terms: is a developmental induction; is a positive regulation of kidney development; is a positive regulation of animal organ morphogenesis; is a positive regulation of morphogenesis of an epithelium
Regulates: positively regulates renal vesicle formation
